Organism: Homo sapiens
Source: DISEASES (Jensen lab), knowledge channel; confidence from 1 to 5

Genes annotated directly (1):
- GJB2 (gap junction protein beta 2): confidence 5, MedlinePlus

Term: Bart-Pumphrey syndrome
A syndrome that is characterized by leukonychia, wart-like skin growths, palmoplantar keratoderma and hearing loss, has material basis in heterozygous mutation in the GJB2 gene on chromosome 13q12.
Identifier: DOID:0050658
Synonyms: BAPS; knuckle pads, leukonychia, and sensorineural deafness; knuckle pads, leukonychia, deafness, and keratosis palmoplantaris
Parent terms: is a autosomal dominant disease; is a sensorineural hearing loss; is a syndrome; is a palmoplantar keratosis; is a Multiple Abnormalities
